# primary ciliary dyskinesia 48

Organism: Xenopus tropicalis
Source: Alliance of Genome Resources disease annotations
Evidence codes: IEA electronic annotation

A primary ciliary dyskinesia characterized by recurrent upper and lower respiratory infections due to impaired ciliary movement and clearance, resulting from defects in the radial spokes and central pairs of microtubules in motile cilia that has material basis in homozygous mutation in the NME5 gene on chromosome 5q31. Situs abnormalities have not been reported.

Associated genes (1):
- nme5 (NME/NM23 family member 5): implicated via orthology, IEA based on NME5 (Hsa)

Identifier: DOID:0070761
Synonyms: CILD48; primary ciliary dyskinesia-48 without situs inversus
Parent terms: is a autosomal recessive disease; is a primary ciliary dyskinesia
